# eisosome

Organism: Candida albicans SC5314
Source: Gene Ontology annotations
Aspect: cellular component
Evidence codes: IBA biological aspect of ancestor; IDA direct assay

A cell part that is composed of the eisosome membrane or MCC domain, a furrow-like plasma membrane sub-domain and associated integral transmembrane proteins, and the proteins (eisosome filaments) that form a scaffolding lattice on the cytoplasmic face. Eisosomes broadly affect overall plasma membrane organization.

Genes annotated directly (11):
- RTA3 (Rta3p): located in, IDA PMID:40294162
- MSC3: located in, IDA PMID:40294162
- LSP1 (lipid-binding protein): located in, IDA PMID:27009204; IDA PMID:21312263; IDA PMID:18799621
- EIS1: located in, IDA PMID:40294162
- SUR7 (Sur7p): located in, IDA PMID:18799621
- PIL1 (lipid-binding protein): located in, IDA PMID:27009204; IDA PMID:21312263
- NCE102 (Nce102p): located in, IDA PMID:24281718 | is active in, IBA
- KER1: located in, IDA PMID:40294162
- SEG1: located in, IDA PMID:40294162
- MDG1 (Mdg1p): located in, IDA PMID:40294162
- CAALFM_C501070CA (uncharacterized protein): located in, IDA PMID:40294162

Further genes annotated to more specific terms (1):
- CWR1

Identifier: GO:0032126
Parent terms: is a cellular anatomical structure
Child terms with annotated genes: eisosome filament (2); eisosome membrane domain/MCC (1)
